Organism: Mus musculus (genes given as human orthologs)
Source: Harmonizome dataset MPO Gene-Phenotype Associations
Set type: phenotype
Association: gene-phenotype associations from phenotyping studies of knockout mice
Measurement: association by various assays depending on phenotype

Genes (350):
ABCA1, ABCA12, ABCA7, ABCB11, ABCB4, ABCC2, ABCC6, ABCG1, ABCG5, ABCG8, ACADS, ACOT11, ACOT13, ACTB, ADCY10, ADCYAP1, ADGRF5, ADIPOR1, ADIPOR2, ADORA2B, AEBP1, AGL, AGRP, AHCYL1, AKAP9,
ALMS1, ALOX5, AMACR, ANGPTL3, ANGPTL4, ANGPTL6, AP2A2, APC, APOA1, APOA2, APOA4, APOA5, APOB, APOBEC1, APOC1, APOC3, APOE, APOF, APOM, AQP12A, AQP8, ARHGDIA, ARSK, ASNS, ASPM,
ATXN2, BAG3, BBS4, BBS5, BCO1, BHMT, BPNT1, BRD2, BSCL2, BTK, CACNG3, CAT, CBX6, CCDC77, CD36, CD44, CDH23, CDKN1A, CDKN1B, CEBPA, CES1, CHD7, CIB2, CLOCK, CLPS,
COL4A5, CPE, CRH, CRHR2, CSPG4, CTF1, CXCL14, CYP19A1, CYP27A1, CYP8B1, DARS2, DBI, DBN1, DDI2, DDIT3, DGAT1, DHCR24, DHCR7, DHRS2, DIO1, DIXDC1, DLG2, DLK1, DLL1, DNAJC15,
DNAJC5G, DUSP1, ELMOD1, ELOVL6, ENTPD5, EPM2A, ESR1, FA2H, FABP2, FABP3, FABP6, FAM117B, FFAR4, FGF10, FGF21, FGF23, FGL1, FLG, FOXA1, FOXO1, FTO, G6PC1, G6PC3, GALR3, GATM,
GCGR, GCK, GHR, GHRHR, GIT2, GNAS, GNMT, GPAM, GPBAR1, GPD2, GPIHBP1, GPR12, GPR26, GPR39, GUSB, HIF1AN, HNF1A, HNF4A, HPN, HSD11B1, HTR2C, IL10, IL1RN, ILKAP, INPP5K,
INPPL1, IRS1, IRS2, JAK1, JUND, KCNE3, KDM3A, KISS1R, KIT, KLB, KMT2B, KMT5B, KPNA1, LAMA2, LAMB2, LCAT, LCH, LDLR, LDLRAP1, LEP, LEPR, LIPA, LIPC, LIPE, LIPG,
LMF1, LPIN1, LPL, LRP5, MALRD1, MAP3K1, MARK2, MARK4, MBP, MBTPS1, MCF2L, MECP2, MGAT4B, MIA2, MIER1, MIR122, MLXIPL, MOGAT2, MPV17, MRAP2, MSTN, MTA1, MTTP, MYO6, MYO7A,
MYSM1, NCOA3, NCOA6, NDST3, NEU4, NMU, NOS2, NOS3, NPC1, NPC1L1, NPC2, NPHP3, NPL, NR0B2, NR1D1, NR1D2, NR1H3, NR1H4, NR2C2, NR5A2, NRCAM, NSUN2, OCA2, OED, OSBPL8,
OSMR, OSTM1, P2RX6, P2RY13, PABPC4, PARVB, PCMT1, PCSK9, PCTP, PDE10A, PDZK1, PEMT, PEX2, PHYH, PIK3C2A, PIK3CB, PITPNM1, PITX3, PLA2G12B, PLA2G15, PLA2G6, PLAGL2, PLP1, PLSCR3, PLTP,
PLVAP, PNLIP, PNPLA2, PON1, PON2, POR, PPARA, PPARD, PPARG, PPARGC1B, PRKAB1, PRKAR2B, PRKCI, PRLHR, PSEN1, RAPGEF3, REG3G, RETREG3, RGN, RGS4, RNF10, RORA, RRM2B, RSBN1, SAA1,
SAMD4A, SAR1B, SC5D, SCARB1, SCIMP, SCP2, SEC14L2, SEC16B, SEC24A, SEC61A1, SERF1A, SERPINA12, SERPINE1, SERTAD2, SETD1A, SFRP5, SIK3, SIRT2, SIRT3, SIRT6, SLC10A2, SLC16A2, SLC27A5, SLC2A8, SLC37A4,
SLC3A1, SLC51A, SLCO1B3, SMPD1, SMYD2, SNAP47, SOAT1, SOAT2, SPTLC2, SREBF1, SREBF2, SSTR1, STARD10, STARD3, STARD4, STEAP4, STK32A, SULT2B1, SYT1, TBC1D10A, TBC1D2B, TCEAL9, TCF7, TERF2IP, TLR2,
TLR5, TM9SF4, TMC6, TMEM68, TNFSF4, TNS2, TRPC2, TRPC3, TSHR, TUB, TXNIP, TYK2, UACA, UBE3B, UHMK1, UMOD, USH1C, USP33, UTS2, VANGL2, VLDLR, WHRN, WRN, WWOX, XPNPEP1

Set: abnormal cholesterol level
anomaly in the amount in the body of the principal sterol of vertebrates and the precursor of many steroids, including bile acids and steroid hormones; it is a component of the plasma membrane lipid bilayer and of plasma lipoproteins and can be found in all animal tissues (Mammalian Phenotype Ontology, MP_0003947)
Link: http://www.informatics.jax.org/searches/Phat.cgi?id=MP:0003947
